glycolytic process (GO:0006096)
Mus musculus, miEAA, GO Annotations indirect mature

microRNAs (75):
- mmu-miR-10a-5p
- mmu-miR-10b-5p
- mmu-miR-1188-5p
- mmu-miR-1190
- mmu-miR-1192
- mmu-miR-1195
- mmu-miR-122-5p
- mmu-miR-127-3p
- mmu-miR-129-1-3p
- mmu-miR-129-2-3p
- mmu-miR-133a-3p
- mmu-miR-139-5p
- mmu-miR-149-5p
- mmu-miR-155-5p
- mmu-miR-15a-5p
- mmu-miR-181b-5p
- mmu-miR-1896
- mmu-miR-1929-5p
- mmu-miR-1969
- mmu-miR-1a-3p
- mmu-miR-207
- mmu-miR-208a-5p
- mmu-miR-210-3p
- mmu-miR-218-5p
- mmu-miR-223-3p
- mmu-miR-24-3p
- mmu-miR-297a-5p
- mmu-miR-297b-5p
- mmu-miR-297c-5p
- mmu-miR-301b-3p
- mmu-miR-3071-5p
- mmu-miR-3089-5p
- mmu-miR-30a-5p
- mmu-miR-30b-5p
- mmu-miR-30c-5p
- mmu-miR-30d-5p
- mmu-miR-30e-5p
- mmu-miR-324-3p
- mmu-miR-329-3p
- mmu-miR-335-5p
- mmu-miR-339-5p
- mmu-miR-344d-3p
- mmu-miR-344e-3p
- mmu-miR-3473c
- mmu-miR-34b-5p
- mmu-miR-362-3p
- mmu-miR-377-3p
- mmu-miR-384-3p
- mmu-miR-384-5p
- mmu-miR-3967
- mmu-miR-410-3p
- mmu-miR-431-5p
- mmu-miR-466f-3p
- mmu-miR-466i-3p
- mmu-miR-466l-3p
- mmu-miR-466m-3p
- mmu-miR-466o-3p
- mmu-miR-495-3p
- mmu-miR-5101
- mmu-miR-5119
- mmu-miR-5121
- mmu-miR-539-5p
- mmu-miR-541-5p
- mmu-miR-546
- mmu-miR-582-3p
- mmu-miR-665-3p
- mmu-miR-669d-5p
- mmu-miR-669e-5p
- mmu-miR-692
- mmu-miR-706
- mmu-miR-709
- mmu-miR-712-5p
- mmu-miR-717
- mmu-miR-804
- mmu-miR-883a-5p
